Organism: Homo sapiens
Source: Harmonizome dataset Kinase Library Tyrosine Kinome Atlas
Set type: kinase
Association: substrate-kinase associations from high-thorughput and low-thoroughput phosphoproteomics data
Measurement: protein expression by mass spectrometry

Genes (100):
- SYNCRIP (synaptotagmin binding cytoplasmic RNA interacting protein)
- ACE2 (angiotensin converting enzyme 2)
- PLXDC2 (plexin domain containing 2)
- KCNN1 (potassium calcium-activated channel subfamily N member 1)
- N4BP3 (NEDD4 binding protein 3)
- DCTN4 (dynactin subunit 4)
- INPP4B (inositol polyphosphate-4-phosphatase type II B)
- COX6C (cytochrome c oxidase subunit 6C)
- PADI2 (peptidyl arginine deiminase 2)
- CYSRT1 (cysteine rich tail 1)
- GSDMD (gasdermin D)
- ZCCHC3 (zinc finger CCHC-type containing 3)
- ESYT2 (extended synaptotagmin 2)
- RPL8 (ribosomal protein L8)
- MAK (male germ cell associated kinase)
- PSMB4 (proteasome 20S subunit beta 4)
- EIF3I (eukaryotic translation initiation factor 3 subunit I)
- TENM3 (teneurin transmembrane protein 3)
- JAG1 (jagged canonical Notch ligand 1)
- ESYT1 (extended synaptotagmin 1)
- NAV1 (neuron navigator 1)
- TERB1 (telomere repeat binding bouquet formation protein 1)
- EIF1B (eukaryotic translation initiation factor 1B)
- EIF1 (eukaryotic translation initiation factor 1)
- RERE (arginine-glutamic acid dipeptide repeats)
- PPP2CA (protein phosphatase 2 catalytic subunit alpha)
- TREML1 (triggering receptor expressed on myeloid cells like 1)
- FCHO1 (FCH and mu domain containing endocytic adaptor 1)
- ARRDC3 (arrestin domain containing 3)
- PRKN (parkin RBR E3 ubiquitin protein ligase)
- CLDN1 (claudin 1)
- SPECC1 (sperm antigen with calponin homology and coiled-coil domains 1)
- NDUFS6 (NADH:ubiquinone oxidoreductase subunit S6)
- PTPRS (protein tyrosine phosphatase receptor type S)
- CLDN4 (claudin 4)
- JAML (junction adhesion molecule like)
- SLC39A10 (solute carrier family 39 member 10)
- NUFIP1 (nuclear FMR1 interacting protein 1)
- SLC35B3 (solute carrier family 35 member B3)
- SDAD1 (SDA1 domain containing 1)
- SH2D1B (SH2 domain containing 1B)
- PM20D2 (peptidase M20 domain containing 2)
- STK3 (serine/threonine kinase 3)
- RNPS1 (RNA binding protein with serine rich domain 1)
- RNF169 (ring finger protein 169)
- GNL1 (G protein nucleolar 1)
- PHLDB3 (pleckstrin homology like domain family B member 3)
- CBFB (core-binding factor subunit beta)
- PRPS1 (phosphoribosyl pyrophosphate synthetase 1)
- MRTFB (myocardin related transcription factor B)
- TUBB8 (tubulin beta 8 class VIII)
- POLR1G (RNA polymerase I subunit G)
- EHD2 (EH domain containing 2)
- DDAH2 (DDAH family member 2, ADMA-independent)
- PLK4 (polo like kinase 4)
- CDK7 (cyclin dependent kinase 7)
- KIF20A (kinesin family member 20A)
- MKRN2 (makorin ring finger protein 2)
- WWP2 (WW domain containing E3 ubiquitin protein ligase 2)
- EHD4 (EH domain containing 4)
- MAPKAPK3 (MAPK activated protein kinase 3)
- PRPS2 (phosphoribosyl pyrophosphate synthetase 2)
- FXR1 (FMR1 autosomal homolog 1)
- DYNLL2 (dynein light chain LC8-type 2)
- DYNLL1 (dynein light chain LC8-type 1)
- ABR (ABR activator of RhoGEF and GTPase)
- HP1BP3 (heterochromatin protein 1 binding protein 3)
- FOXP3 (forkhead box P3)
- HDAC2 (histone deacetylase 2)
- SEC14L3 (SEC14 like lipid binding 3)
- SEC14L2 (SEC14 like lipid binding 2)
- SLC4A8 (solute carrier family 4 member 8)
- LIX1L (limb and CNS expressed 1 like)
- RREB1 (ras responsive element binding protein 1)
- LMTK2 (lemur tail kinase 2)
- LST1 (leukocyte specific transcript 1)
- PCDH7 (protocadherin 7)
- CDK13 (cyclin dependent kinase 13)
- ADD3 (adducin 3)
- VSTM4 (V-set and transmembrane domain containing 4)
- FRMD4B (FERM domain containing 4B)
- SLC39A3 (solute carrier family 39 member 3)
- ANKRD39 (ankyrin repeat domain 39)
- UNC13D (unc-13 homolog D)
- BLTP1 (bridge-like lipid transfer protein family member 1)
- SYNPO2 (synaptopodin 2)
- ELFN2 (extracellular leucine rich repeat and fibronectin type III domain containing 2)
- MYL12B (myosin light chain 12B)
- ATXN1 (ataxin 1)
- TUBB6 (tubulin beta 6 class V)
- ORAI1 (ORAI calcium release-activated calcium modulator 1)
- TRPV2 (transient receptor potential cation channel subfamily V member 2)
- DDX46 (DEAD-box helicase 46)
- TNNI3 (troponin I3, cardiac type)
- C11orf52 (chromosome 11 open reading frame 52)
- RFTN1 (raftlin, lipid raft linker 1)
- EPN2 (epsin 2)
- ITPRID2 (ITPR interacting domain containing 2)
- TMF1 (TATA element modulatory factor 1)
- PTPRD (protein tyrosine phosphatase receptor type D)

Gene list: DDR2
discoidin domain receptor tyrosine kinase 2. Receptor tyrosine kinases (RTKs) play a key role in the communication of cells with their microenvironment. These molecules are involved in the regulation of cell growth, differentiation, and metabolism. In several cases the biochemical mechanism by which RTKs transduce signals across the membrane has been shown to be ligand induced receptor oligomerization and subsequent intracellular phosphorylation. This autophosphorylation leads to phosphorylation of cytosolic targets as well as association with other molecules, which are involved in pleiotropic effects of signal transduction. RTKs have a tripartite structure with extracellular, transmembrane, and cytoplasmic regions. This gene encodes a member of a novel subclass of RTKs and contains a distinct extracellular region encompassing a factor VIII-like domain. Alternative splicing in the 5' UTR results in multiple transcript variants encoding the same protein. [provided by RefSeq, Jul 2008] (NCBI Entrez Gene Database, 4921)
